GO term: insulin-like growth factor binding receptor complex
Species: Rattus norvegicus
Database: Gene Ontology annotations
Description: A plasma membrane-localized protein complex that binds insulin-like growth factors (IGF1 or IGF2). This class includes both signaling receptor complexes, such as the insulin-like growth factor 1 receptor (IGF1R) complex, which possesses intrinsic tyrosine kinase activity and initiates intracellular signaling cascades upon ligand binding, and non-signaling receptor complexes such as the insulin-like growth factor 2 receptor (IGF2R), which functions to sequester IGF2 and regulate its bioavailability by directing it to lysosomal degradation. These complexes regulate cell growth, proliferation, survival, and development by modulating IGF signaling.
Identifier: GO:0140308
Synonyms: IGF-binding receptor complex
Parent terms: is a plasma membrane signaling receptor complex
Aspect: cellular component
Evidence codes: ISO sequence orthology

Genes annotated directly (1):
- Igf1r (insulin-like growth factor 1 receptor): part of, ISO
